PRKD2 (Homo sapiens): relations recorded in MSigDB transcription factor motif sets

PRKD2 has its expression controlled by FOXO4; GATA2; HNF1A; IRF1; IRF2; IRF8; MAZ; PAX4; SP1; SREBF1; STAT1; STAT2; TCF3.